Organism: Homo sapiens
Source: Harmonizome dataset GO Cellular Component Annotations 2023
Set type: cellular component
Association: gene-cellular component associations from curated gene annotations
Measurement: association by literature curation

Genes (11):
- CD247 (CD247 molecule)
- CD3D (CD3 delta subunit of T-cell receptor complex)
- CD3E (CD3 epsilon subunit of T-cell receptor complex)
- CD3G (CD3 gamma subunit of T-cell receptor complex)
- NCOR2 (nuclear receptor corepressor 2)
- TRA (T cell receptor alpha locus)
- TRAV27 (T cell receptor alpha variable 27)
- TRB (T cell receptor beta locus)
- TRBC1 (T cell receptor beta constant 1)
- TRBC2 (T cell receptor beta constant 2)
- TRBV19 (T cell receptor beta variable 19)

Gene list: alpha-beta T cell receptor complex
A T cell receptor complex in which the TCR heterodimer comprises alpha and beta chains, associated with the CD3 complex; recognizes a complex consisting of an antigen-derived peptide bound to a class I or class II MHC protein. (Gene Ontology, GO_0042105)
Link: http://amigo.geneontology.org/amigo/term/GO:0042105
